# cataract 5 multiple types

Organism: Rattus norvegicus
Source: Rat Genome Database disease ontology annotations
Evidence codes: ISO sequence orthology; ISS sequence or structural similarity

A cataract that has material basis in heterozygous mutation in the gene that encodes heat-shock transcription factor-4 (HSF4) on chromosome 16q22.

Genes annotated directly (3):
- Hsf4 (heat shock transcription factor 4): ISO from CTD; ISO from OMIM; ISO from ClinVar PMID:15277496; 1 more
- Nol3 (nucleolar protein 3): ISO from OMIA PMID:10668810
- Gfer (growth factor, augmenter of liver regeneration): ISO from ClinVar PMID:28492532

Identifier: DOID:0110255
Synonyms: CAM; Cataract, Marner Type; CTM; CTRCT5; early onset cataract; HSF4-RELATED DISORDER
Parent terms: is a autosomal dominant disease; is a cataract
